gastric inhibitory peptide receptor activity
Macaca mulatta, Gene Ontology annotations

Combining with gastric inhibitory peptide (GIP) and transmitting the signal across the membrane to activate an associated G-protein.

Identifier: GO:0016519
Synonyms: GIP receptor activity; glucose-dependent insulinotropic polypeptide receptor activity
Parent terms: is a G protein-coupled receptor activity
Aspect: molecular function
Evidence codes: IBA biological aspect of ancestor; IEA electronic annotation

Genes annotated directly (1):
- GIPR (gastric inhibitory polypeptide receptor): enables, IBA; IEA
